death receptor binding
Rattus norvegicus, Gene Ontology annotations

Binding to a member of the death receptor (DR) family. The DR family falls within the tumor necrosis factor receptor superfamily and is characterized by a cytoplasmic region of ~80 residues termed the death domain (DD).

Identifier: GO:0005123
Parent terms: is a tumor necrosis factor receptor superfamily binding
Child terms with annotated genes: nerve growth factor receptor binding (2)
Aspect: molecular function
Evidence codes: IBA biological aspect of ancestor; IEA electronic annotation; IPI physical interaction; ISO sequence orthology

Genes annotated directly (13):
- Eda (ectodysplasin-A): enables, ISO
- Fem1b (fem-1 homolog B): enables, IEA; ISO
- Ripk1 (receptor interacting serine/threonine kinase 1): enables, IPI with Fas PMID:10386469; IEA; ISO
- Cflar (CASP8 and FADD-like apoptosis regulator): enables, IPI with Fas PMID:17518537
- Tmbim1 (transmembrane BAX inhibitor motif containing 1): enables, IEA; ISO
- Prdm4 (PR/SET domain 4): enables, IPI with Ngfr PMID:10485890
- Fadd (Fas associated via death domain): enables, IPI with Fas PMID:17518537; IBA
- Nol3 (nucleolar protein 3): enables, IBA; ISO
- Casp3 (caspase 3): enables, IPI with Fas PMID:17518537
- Casp8 (caspase 8): enables, IPI with Fas PMID:17518537
- Dab2ip (DAB2 interacting protein): enables, ISO
- Bex3 (brain expressed X-linked 3): enables, IEA; ISO
- Faslg (Fas ligand): enables, IPI with Fas PMID:15557468; IPI with Fas PMID:17959308

Further genes annotated to more specific terms (1):
Fgf5
